# regulation of neuron projection arborization

Organism: Homo sapiens
Source: Harmonizome dataset GO Biological Process Annotations 2025
Set type: biological process
Association: gene-biological process associations from curated gene annotations
Measurement: association by literature curation

Genes (14):
MYO9A, DVL2, FZD4, LLGL1, DVL1, NTNG2, DVL3, MACF1, LGALS12, MFSD2A, SPRY3, MOV10, WNT5A, MAP3K13

Link: http://amigo.geneontology.org/amigo/term/GO:0150011
